# increased microtubule polymerization

Organism: Schizosaccharomyces pombe
Source: PomBase single-locus phenotype annotations

A cellular process phenotype observed in the vegetative growth phase of the life cycle in which microtubule polymerization, i.e. the addition of tubulin dimers, occurs to a greater extent than normal.

Genes whose perturbation gives this phenotype (4):
- mal3 (microtubule-binding protein Mal3): mal3-Q89R (amino_acid_mutation, Overexpression, microscopy) PMID:22134091
- klp5 (kinesin-8 family plus-end directed microtubule motor Klp5): klp5delta (deletion, microscopy) PMID:12426374
- klp6 (kinesin-8 family plus-end directed microtubule motor Klp6): klp6delta (deletion, microscopy) PMID:12426374
- gtb1 (gamma-tubulin): gtb1-93 (amino_acid_mutation, Not assayed or wild type, cell growth assay) PMID:10749926

Identifier: FYPO:0006180
Synonyms: increased microtubule growth; increased microtubule polymerisation; increased microtubule polymerization during vegetative growth
Parent terms: is a abnormal microtubule polymerization during vegetative growth
